Organism: Mus musculus
Source: Enrichr library Allen Brain Atlas
Set type: genes expressed above or below the brain average in a brain structure
Resource: http://www.brain-map.org/

Up-regulated or higher (301):
Abca7, Abcc2, Acbd3, Adamtsl2, Agpat3, Aicda, Allc, Ankrd35, Anln, Ano4, Anxa2, Anxa4, Apobr, Aqp1, Aqp9, Armcx5, Asb14, Atox1, Atp5pf, Atp8b1, Axin1, Bcl10, Bend3, Best2, Blmh,
Bpifc, C10ORF10, C10ORF11, C10ORF88, C12ORF65, C2cd2, Calcb, Calhm4, Capn1, Capn2, Capza3, Casp14, Cast, Cc2d1b, Ccdc38, Ccs, Cd151, Cd55, Cda, Cdkal1, Cenpq, Cep70, Cideb, Ccr4, Col14a1,
Copb2, Crbn, Crygb, CST9L, Ctrc, Cyp7a1, Cysltr1, Cyth2, Dbx1, Dcun1d4, Ddx52, Dffa, Dmp1, Dmrt3, Dnajc5b, Dnase1, Dram2, Dtd1, Egf, Eif5a2, Elf4, Entpd3, Eral1, ERVFRD-1, Esyt1,
Etfrf1, Evpl, Exog, Fam135a, Fbln7, Fbxo17, Fbxo40, Fermt3, Fgf15, Folr1, Folr2, Foxa3, Frrs1, Frs3, Gbx2, Gcsh, Gem, Ghrh, Gjb1, Glra4, Glrx3, Gml, Gpr157, Gpr82, Gpx2,
Grin3b, Gsdmd, Gsdme, Gstm1, Gtse1, Gsr, Hcrtr2, Hmmr, Hmox1, Hmx1, Hscb, Hsd17b2, Hspb1, Hspb2, Hspb8, Hspg2, Il4, Impg1, Ints9, Ip6k3, Irak3, Itga3, Itpr3, Kcnj13, Kcnj14,
Kcnq4, KIAA1324L, Klf1, Klhdc7a, Klhl15, Klhl8, Krt13, Ldlr, Lgals1, Lias, Lif, Lims1, Lmod2, Lrrc27, Lsm3, Mecom, Mfsd6l, Mkks, Mlana, Mmel1, Mrgprf, Mrpl47, Ms4a5, Msgn1, Msto1,
Mtap, Mybphl, N4bp2, Nat1, Ncoa4, Ncr1, Ngfr, Nhlh1, Nhlrc1, Nod2, Nodal, Myc, Nox1, Nr2c2ap, Nrg4, Nudt7, Ocm, Or10j5, Or13g1, Or2b11, P2rx6, Pacrg, Pappa, Pard6g, Parp16,
Pax8, Pcdhga2, Pcyt1b, Pdgfrl, Pdlim2, Peli3, Pex14, Pglyrp2, Pilrb1, Pkmyt1, Pla2g4a, Plac8, Plcd4, Pld1, Plxna3, Polm, Pon3, Popdc3, Ppcs, Ppip5k2, Ppl, Ppp2r2b, Prrx2, Prss37, Psma8,
Ptpn18, Pwwp3b, Pmp22, Tns1, Pycr2, Rap2c, Rarres1, Rbm4b, Rcbtb2, Rel, Rpp14, Rtel1, Ryk, S100b, Samd11, Samd3, Sarm1, Scaper, Scpep1, Senp5, Serpina11, Spp1, Sgpp1, Shcbp1, Shq1, Siah3,
Siglec1, SIGLEC8, Sigmar1, Slc11a2, Slc17a3, Slc18a3, Slc25a47, Slc26a5, Slc35h1, Slc36a4, Nat2, Slc38a4, Slc39a14, Slc45a3, Slc4a8, Slc6a4, Slco1c1, Slurp1, Snx8, Sord, Sostdc1, Spr, Spryd4, Spsb2, Steap1,
Steap4, Stk24, Stk32a, Sv2c, Syce2, Sync, Taf13, Taf5, TAS2R41, TAS2R60, TAS2R7, Tbc1d2b, Tbx15, Tbxas1, Tc2n, Tekt5, Tgfb1i1, Thtpa, Tigd4, Tll1, Tm7sf2, Tmem17, Tmem207, Tmprss11a, Tmprss5,
Tmprss7, Tnni3k, Tnnt2, TPD52L3, Traf3, Trim42, Tsfm, Tshr, Ttbk2, Ttk, Ttc9c, Ttll12, Tubb4a, Ube2f, Ublcp1, Ucp3, Ufc1, Umodl1, Usp39, Usp42, Wnt2b, Wnt8b, Zcwpw1, Zfp503, Zfp654

Down-regulated or lower (300):
Acot2, Adgrl3, Agap2, Ajap1, Alas1, Ankrd39, Anks1b, Anks4b, Ap3m2, Astn1, Atp6v1c1, Barhl2, Bclaf1, Bex1, Brd9, C12ORF55, C15ORF41, C16ORF91, C1qc, C2cd2l, C4ORF29, C6ORF222, Hpca, Cacna1e, Cacna2d1,
Cacnb3, Calb1, Camk2a, Camk2b, Capn10, Casd1, Cd200r1l, Cd47, Cdc42bpa, Cdh11, Cdk5r1, Cdkl5, Celf2, Celf3, Celf4, Celsr3, Chd3, Chrm1, Cilk1, Clip2, Clk1, Cnbp, Cnot3, Col25a1, Cpe,
Cpne7, Cpsf7, Csmd1, Ctnnb1, Ctxn1, Cxadr, Cxcl14, Cyp46a1, Cyria, Dapk1, Dbn1, Dbr1, Dcaf12l2, Dcaf7, Ddx17, Ddx5, Ddx6, Dgcr8, Dgkg, Dlg4, Dlk2, Dpf1, Dtx3, E2f1, Eif2ak2,
Eif2ak4, Elmo2, Enoph1, Ereg, Erp29, Esco1, Exd2, Fbxl16, Fbxl3, Fbxo22, Fkbp1a, Fos, Fxn, Fxr2, Gabbr1, Gap43, Gapdh, Gas7, Gdf1, Gdf6, Gga1, Gja1, Glg1, Glipr1l2, Glod4,
Gpi1, Gpr146, Gpr26, Gpr83, Gria1, Gria2, Grik1, Grik3, Grik5, Grk3, Grm7, Hectd4, Hhex, Hmg20a, Hmgn1, HMP19, Hnrnpu, Hpcal4, Igfbp5, Igfbpl1, Igsf8, Il10rb, Itm2c, Jph4, Kalrn,
Kcnf1, Kcnj9, Kif24, Klf5, Krabd3, Kri1, Kynu, Lancl1, Ldb1, Ldha, Leng8, Lhx9, Lratd1, Lrrn2, Lrrn3, Luc7l2, Luc7l3, Macroh2a1, Man2c1, Mansc1, Map2k1, Mapt, Mat2a, Mcfd2, Med29,
METTL2A, Mib2, Mlf2, Mlph, Morf4l2, Mpp2, Mprip, Myo1b, Myt1l, Ncald, Ncoa5, Nedd4l, Nedd8, Nell2, Nherf1, Nktr, Nlgn2, Nlgn3, Nnat, Npy1r, Nr1i2, Nrxn1, Ntrk2, Ntsr2, Nxph3,
Oaf, Ocln, Optc, Osgep, Pabpn1, Parp8, Pcdha10, Pcdhga10, Pcdhga12, Pcdhga8, Pcmtd2, Pcp4, Pdxp, Pdzd4, Pea15a, Pes1, Pgrmc1, Phc1, Phf14, Phf3, Pim1, Pisd, Plcd3, Ppia, Ppic,
Ppp1r10, Ppp2r2c, Pprc1, Prkcg, Pkd1, Prm3, Prrc2a, Prrc2c, Pten, Pum2, Rab11b, Rab14, Rab21, Rad21, Rapgefl1, Rbm34, Rbm5, Rdh16, Retreg2, Rgma, Rgs8, Rhbdl1, Rims3, Ripor2, Rnf114,
Rnf25, Rps3, Rsph4a, Rtn1, Rxfp3, Safb, Sbf2, Scn2a, Scn3b, Sdc3, Sdccag8, Sec61a1, Serbp1, Sez6l, Sfpq, Shisa7, Shisa9, Six2, Slc13a5, Slc17a9, Slc24a3, Slc25a23, Slc25a38, Slc2a13, Slc30a2,
Slc35a1, Slc6a1, Slc6a17, Smarca1, Snai2, Snd1, Snx15, Sox12, Sox2, Sp4, Spats2l, Spop, Sprn, Srsf2, St8sia2, Sub1, Sumo2, Syne1, Syngap1, Synpr, Syt1, Tef, Timp2, Tmc8, Tmem109,
Tmem132a, Tnfaip6, Tnrc6b, Tob1, Tpd52, Trank1, Trim44, Tub, Txn2, Txndc12, Ubtf, Unc5d, Unk, Usp30, Vps33a, Zer1, Zfp207, Zfp445, Zfp827, Zmiz1, Zmiz2, Zmym3, Zmynd11, ZNF644, Zscan22

Gene list: pontomedullary hindbrain
